Organism: Homo sapiens
Source: Harmonizome dataset Reactome Pathways 2024
Set type: pathway
Association: protein-pathway associations from curated pathways
Measurement: association by literature curation

Genes (33):
CHUK BIRC3 RBCK1 MAP3K7 IKBKG BIRC2 TAB2 UBB TNFAIP3 RNF31 TAB3 RACK1 USP4 UBC USP2 OTUD7B SPATA2 TRAF2 TRAF1 RIPK1 XIAP OTUD1 USP21 TAB1 TNF
CYLD UBA52 TRADD IKBKB RPS27A SHARPIN OPTN TNFRSF1A

Gene set: TNFR1-induced NF-kappa-B signaling pathway
Link: https://reactome.org/PathwayBrowser/#/R-HSA-5357956
